GO term: protein localization to cell junction
Species: Xenopus tropicalis
Database: Gene Ontology annotations
Description: A process in which a protein is transported to, or maintained in, a location within a cell junction.
Identifier: GO:1902414
Synonyms: protein localisation in cell junction; protein localisation to cell junction; protein localization in cell junction
Parent terms: is a intracellular protein localization
Child terms with annotated genes: protein localization to synapse (24); protein localization to cell-cell junction (5)
Aspect: biological process
Evidence codes: IBA biological aspect of ancestor

Genes annotated directly (1):
- nectin1 (nectin cell adhesion molecule 1): involved in, IBA

Further genes annotated to more specific terms (29):
- bsn (bassoon presynaptic cytomatrix protein)
- cgnl1 (cingulin-like 1)
- dlg1 (discs, large homolog 1)
- dlg2 (discs large homolog 2)
- dlg4 (discs, large homolog 4)
- erbin (apurinic/apyrimidinic endodeoxyribonuclease 1)
- grip1 (glutamate receptor interacting protein 1)
- grip2 (glutamate receptor interacting protein 2)
- lrrc1 (leucine rich repeat containing 1)
- lrrc7 (leucine rich repeat containing 7)
- mpp7 (MAGUK p55 scaffold protein 7)
- neto1 (neuropilin and tolloid like 1)
- neto2 (neuropilin and tolloid like 2)
- nhsl1 (NHS like 1)
- nrxn1 (neurexin 1)
- nrxn2 (neurexin 2)
- nrxn3 (neurexin 3)
- pclo (piccolo presynaptic cytomatrix protein)
- rab11a (RAB11A, member RAS oncogene family)
- rab23 (RAB23, member RAS oncogene family)
- rab27a (RAB27A, member RAS oncogene family)
- rab27b (RAB27B, member RAS oncogene family)
- rab8a (RAB8A, member RAS oncogene family)
- scrib (scribbled planar cell polarity protein)
- stau1 (staufen double-stranded RNA binding protein 1)
- stx3 (syntaxin 3)
- tjp1 (tight junction protein 1)
- tjp2 (tight junction protein 2)
- tjp3 (tight junction protein 3)
